Organism: Mus musculus
Source: miEAA, GO Annotations indirect mature

microRNAs (38):
mmu-miR-122-5p, mmu-miR-126a-3p, mmu-miR-541-5p, mmu-miR-758-3p, mmu-miR-20a-5p, mmu-miR-146a-5p, mmu-miR-377-3p, mmu-miR-466f-3p, mmu-miR-15a-5p, mmu-miR-26a-5p, mmu-let-7b-5p, mmu-miR-106a-5p, mmu-miR-669f-3p, mmu-miR-3095-3p, mmu-miR-16-5p, mmu-miR-351-5p, mmu-miR-301b-3p, mmu-miR-24-3p, mmu-miR-125b-5p, mmu-miR-338-5p, mmu-miR-200b-3p, mmu-miR-30e-5p, mmu-miR-17-5p, mmu-miR-125a-5p, mmu-miR-378a-3p,
mmu-miR-124-3p, mmu-miR-3102-3p, mmu-miR-19b-3p, mmu-miR-181a-5p, mmu-miR-296-3p, mmu-miR-340-5p, mmu-miR-425-5p, mmu-miR-1941-5p, mmu-miR-3069-3p, mmu-miR-135a-5p, mmu-miR-298-5p, mmu-miR-19a-3p, mmu-miR-467f

microRNA set: positive regulation of membrane protein ectodomain proteolysis (GO:0051044)
